microRNA set: GUGGAUG
Species: Homo sapiens
Database: miEAA, miRBase Seed family mature

microRNAs (1):
hsa-miR-3691-5p
